cdc27
Homo sapiens, Harmonizome dataset GeneRIF Biological Term Annotations

cell division cycle 27. The protein encoded by this gene shares strong similarity with Saccharomyces cerevisiae protein Cdc27, and the gene product of Schizosaccharomyces pombe nuc 2. This protein is a component of the anaphase-promoting complex (APC), which is composed of eight protein subunits and is highly conserved in eukaryotic cells. This complex catalyzes the formation of cyclin B-ubiquitin conjugate, which is responsible for the ubiquitin-mediated proteolysis of B-type cyclins. The protein encoded by this gene and three other members of the APC complex contain tetratricopeptide (TPR) repeats, which are important for protein-protein interactions. This protein was shown to interact with mitotic checkpoint proteins including Mad2, p55CDC and BUBR1, and it may thus be involved in controlling the timing of mitosis. Alternative splicing of this gene results in multiple transcript variants. Related pseudogenes have been identified on chromosomes 2, 22 and Y. [provided by RefSeq, May 2014] (NCBI Entrez Gene Database, 996)

Set type: biological term
Association: gene-biological term associations from literature-supported statements describing functions of genes
Measurement: association by literature curation

Genes (3):
CDC27, MCPH1, PTTG1
